Weill-Marchesani syndrome
Xenopus laevis, Alliance of Genome Resources disease annotations

A syndrome characterized by short stature, brachycephaly and other facial abnormalities, brachydactyly, joint stiffness and distinctive ocular abnormalities.

Identifier: DOID:0050475
Synonyms: congenital mesodermal dysmorphodystrophies; congenital mesodermal dysmorphodystrophy; congenital mesodermal dystrophy; Marchesani Syndrome; Marchesani-Weill syndromes; spherophakia brachymorphia syndrome
Parent terms: is a autosomal genetic disease; is a syndrome; is a Hereditary Eye Diseases; is a Multiple Abnormalities; is a Dwarfism
Child terms with annotated genes: Weill-Marchesani syndrome 1 (2); Weill-Marchesani syndrome 2 (2); Weill-Marchesani syndrome 4 (2)
Evidence codes: IEA electronic annotation

Associated genes (4):
- fbn1.L (fibrillin 1 L homeolog): implicated via orthology, IEA based on FBN1 (Hsa)
- fbn1.S (fibrillin 1 S homeolog): implicated via orthology, IEA based on FBN1 (Hsa)
- tnf.L (tumor necrosis factor L homeolog): marker via orthology, IEA based on TNF (Hsa)
- tnf.S (tumor necrosis factor S homeolog): marker via orthology, IEA based on TNF (Hsa)

Further genes annotated to more specific terms (4):
- adamts17.S (ADAM metallopeptidase with thrombospondin type 1 motif 17 S homeolog)
- adamts10.S (ADAM metallopeptidase with thrombospondin type 1 motif 10 S homeolog)
- adamts17.L (ADAM metallopeptidase with thrombospondin type 1 motif 17 L homeolog)
- adamts10.L (ADAM metallopeptidase with thrombospondin type 1 motif 10 L homeolog)
